Organism: Saccharomyces cerevisiae S288C
Source: Saccharomyces Genome Database phenotype annotations

Genes whose perturbation gives this phenotype (4):
- AAT2 (aspartate transaminase AAT2): unspecified, classical genetics PMID:4380684
- HOM2 (aspartate-semialdehyde dehydrogenase): unspecified, classical genetics PMID:4380684
- HOM3 (aspartate kinase): unspecified, classical genetics PMID:4380684
- HOM6 (homoserine dehydrogenase): unspecified, classical genetics PMID:4380684

Phenotype: auxotrophy (methionine | threonine)
Parent terms: is a auxotrophy
